Organism: Caenorhabditis elegans
Source: WormEnrichr library GO Biological Process AutoRIF Predicted zscore
Set type: genes predicted for the term from their co-expression with genes already linked to it

Genes (200):
aat-5 abts-3 acy-1 acy-3 aex-3 arcp-1 atgp-1 B0198.3 bam-2 bug-1 C03H5.6 C26D10.6 C29H12.6 C34F6.10 cab-1 camt-1 ccb-1 cdh-1 cdka-1 ceh-18 cest-19 cfi-1 cha-1 ckr-2 cla-1
clh-2 clip-1 cmk-1 cpna-5 ctbp-1 daf-5 dep-1 dgk-1 dgk-3 dgk-5 DH11.5 dlk-1 dmsr-1 dmsr-8 dop-5 dyc-1 dyn-1 egl-10 egl-19 egl-2 egl-8 exc-7 exp-2 F10E7.9 F21D12.3
F28E10.1 F32B5.7 F54E4.3 F54G2.1 feh-1 fmil-1 frm-3 frm-8 gar-2 gbb-1 gbb-2 gfrl-1 glc-3 gpa-7 gpcp-1 H10E21.5 H11E01.3 hda-4 hif-1 hlh-30 ida-1 ilcr-1 inx-1 jac-1 jip-1
jnk-1 jph-1 K05F1.6 K09F5.6 kcc-2 kcnl-1 kin-1 kin-2 kin-29 klp-4 lad-2 lec-3 lev-10 lfi-1 lgc-39 lge-1 lim-9 lin-14 lin-2 lin-59 madd-4 marc-5 max-1 mca-3 mec-1
mfsd-6 mgl-2 mig-39 mpz-1 nca-2 ncx-4 nep-11 nep-2 nep-21 nep-26 nhr-1 nlg-1 nlr-1 nrsn-1 nrx-1 nssp-70 olrn-1 pde-1 pde-4 pdfr-1 pghm-1 pitp-1 plc-1 plx-2 ptl-1
ptp-1 ptp-3 qui-1 rab-3 rbf-1 rgs-6 rhgf-1 rig-3 rimb-1 rpy-1 sad-1 saeg-1 seb-3 sem-4 shl-1 shn-1 sipa-1 slo-1 slo-2 sma-9 spv-1 syd-1 syg-1 T12A7.2 T13H5.1
T23F2.2 T28D6.4 T28D6.5 tag-180 tax-6 tbc-16 tmc-1 tom-1 tpa-1 trk-1 trp-2 twk-2 ubc-17 unc-1 unc-10 unc-103 unc-104 unc-13 unc-14 unc-16 unc-18 unc-2 unc-36 unc-41 unc-43
unc-44 unc-49 unc-53 unc-58 unc-64 unc-7 unc-70 unc-73 unc-77 unc-79 unc-80 unc-82 unc-9 W03G11.4 W05H12.1 Y47A7.2 Y54G2A.26 Y64G10A.7 Y73F8A.5 zag-1 ZC581.9 zfh-2 ZK265.7 ZK287.1 zoo-1

Gene list: neuromuscular junction development (GO:0007528)
